GOBP_TRANSCRIPTION_ELONGATION_COUPLED_CHROMATIN_REMODELING
Mus musculus, MSigDB 2026.2.Mm, GO biological process

transcription elongation-coupled chromatin remodeling

Exact source: GO:0140673

Members (18):
- Cdk9 (cyclin dependent kinase 9)
- Asf1b (anti-silencing function 1B histone chaperone)
- Brd3 (bromodomain containing 3)
- Zmynd11 (zinc finger, MYND domain containing 11)
- Asf1a (anti-silencing function 1A histone chaperone)
- Sart3 (squamous cell carcinoma antigen recognized by T cells 3)
- Iws1 (IWS1, SUPT6 interacting protein)
- Hira (histone cell cycle regulator)
- Supt6 (SPT6, histone chaperone and transcription elongation factor)
- Supt4a (SPT4A, DSIF elongation factor subunit)
- Supt16 (SPT16, facilitates chromatin remodeling subunit)
- Usp7 (ubiquitin specific peptidase 7)
- Brd2 (bromodomain containing 2)
- Usp15 (ubiquitin specific peptidase 15)
- Supt4b (SPT4B, DSIF elongation factor subunit)
- Glyr1 (glyoxylate reductase 1 homolog (Arabidopsis))
- Epop (elongin BC and polycomb repressive complex 2 associated protein)
- Ssrp1 (structure specific recognition protein 1)
